Organism: Homo sapiens
Source: Harmonizome dataset HMDB Metabolites of Enzymes
Set type: metabolite
Association: protein-metabolite associations by manual literature curation
Measurement: association by literature curation

Genes (108):
GMIP PNLIPRP2 DGKG AGK PRKCB RASGRP2 TRPC7 PLCB4 RAF1 ARHGAP29 MOGAT2 UNC13A LIPG SLC27A1 PNPLA3 AKAP13 CDC42BPB BRAF LPL KSR1 PRKCG PRKCI PGS1 PRKCZ PLCH1
PRKCE CHPT1 SGMS1 PLPP3 PLCG1 PLEKHM3 GAL3ST1 PRKD2 VAV3 ARHGEF28 LIPC PCYT1A PNPLA4 PLPP2 AWAT1 CDS2 DGKD PLPP1 ARAF PRKCH PLCD3 PNLIPRP1 DGKI CDC42BPG PLCG2
LIPE RASGRP4 LIPF STAC3 DAGLB DGAT2 PRKCD CEL PLCD1 KSR2 DGKE DGAT2L6 PRKCA MYO9B PNLIP RAPGEF2 RASSF1 DGKA ARHGAP45 PLCD4 PLCZ1 VAV2 PRKCQ PLCE1 PRKD3
CDIPT MOGAT1 RASGRP1 PNPLA2 UNC13C TRPC3 DEF8 TRPC6 DGKH PLEKHM1 TNS2 CDC42BPA PLCB1 UNC13B PLCB2 PLCH2 CIT DGKK DAGLA DGKB ARHGEF2 PITPNM1 ROCK2 PLCB3 PNLIPRP3
DGAT1 MOGAT3 DGKQ AWAT2 CDS1 ROCK1 PRKD1 SGMS2

Set: DG(20:3n9/0:0/24:1n9)
Link: http://www.hmdb.ca/metabolites/HMDB56236
